Organism: Homo sapiens
Source: Enrichr library Rare Diseases GeneRIF ARCHS4 Predictions
Set type: genes associated with a disease
Resource: https://www.ncbi.nlm.nih.gov/gene/about-generif

Genes (200):
ABCC1, ABCD1, ACSL1, ACTN4, ADAM15, ADAR, AGPAT3, AHNAK, AKT1, AKT1S1, ANAPC2, ANKRD52, ANXA11, AP5B1, APH1A, ARAP1, ARHGAP31, ARHGEF11, ARHGEF2, ATP13A3, ATXN7L3, B4GALT5, BCL3, BCL9L, BLTP2,
CANT1, CAPNS1, CAST, CDC42BPB, CEBPB, CENPB, CERS2, CHMP4B, CHPF2, CIC, CMTR1, CNOT12, CTSZ, DIAPH1, DLST, DNM2, EHBP1L1, EHD1, EHD4, EIF4G1, ELF4, ELL, ERF, ERGIC1, FAM120A,
FBRS, FLII, FOSL2, FURIN, GAA, GAK, GANAB, GNB2, GNS, GPR107, GRAMD1A, GRINA, HDLBP, HELZ2, HUWE1, ICAM1, IER3, IGF2R, IL13RA1, INF2, INPPL1, INTS1, IQGAP1, IRAK1, ISY1-RAB43,
ITPKC, KDM2A, KDM5C, KHNYN, LAMP1, LASP1, LRP10, LRRC59, MAFG, MAFK, MAN2B1, MAPKAPK2, MARK2, MCL1, METRNL, MGAT1, MGAT4B, MINK1, MOGS, MVP, MYH9, MYO1C, MYO9B, MYOF, N4BP1,
NCOR2, NDST1, NECTIN2, NFE2L1, NFKB1, NFKB2, NIBAN2, NOP9, NOTCH2, NPLOC4, NUCB1, OGDH, OGFR, PACSIN2, PARP14, PCNX3, PFKFB3, PHRF1, PI4K2B, PICALM, PIEZO1, PIM3, PLCB3, PLEKHM2, PLXNB2,
PPARD, PPP1R12C, PTPN1, PXN, RAB35, RAB5C, RAPGEF1, RELB, REXO1, RIPK1, RNF169, RNF19B, RNF213, RPS6KA4, RRBP1, RXRA, SBNO2, SCAF1, SDF4, SEC16A, SEC61A1, SEPTIN9, SH3BP5L, SLC39A7, SLC4A2,
SLC6A6, SMCR8, SMG5, SNX9, SOCS3, SOD2, SP1, SPHK1, SPSB1, SQOR, SRC, SRCAP, SRRM2, STAT3, STAT6, STK40, SUPT6H, SZRD1, TAOK2, TBC1D2B, TEP1, TFE3, TGOLN2, TICAM1, TJP2,
TLN1, TMBIM1, TMEM127, TMEM63B, TNFAIP2, TNIP1, TPCN1, TRAPPC10, TRIM25, TRIP10, TRIP12, UBE2Z, UBR4, UNC93B1, UPF1, USP12, VASP, VPS37C, WDR1, ZC3H12A, ZDHHC5, ZNF592, ZNF865, ZNFX1, ZSWIM8

Set: Gordon syndrome
